# PMC5461552-12920 2017 Article 268.nxml--HER2 Positive ERBB2

Organism: Homo sapiens
Source: Enrichr library Rummagene kinases
Set type: gene sets mined from supplementary tables of open-access papers
Resource: https://rummagene.com/

Genes (10):
UGT8 NPY1R AKR1B15 ELOVL2 EPO AKR1B10 SEMA3E SERPINA5 MMP1 ERBB2

Study: PMC5461552
